Organism: Homo sapiens
Source: Enrichr library DepMap CRISPR GeneDependency CellLines 2023
Set type: genes whose CRISPR knockout reduces the fitness of a cancer cell line
Resource: https://depmap.org/

Genes (531):
DUSP4, COA7, CRTC3, ECSIT, EIF4ENIF1, TAF1D, MRPL23, INTS10, HSPA14, QRSL1, ELAVL1, DRAP1, TMCO6, EIF2AK3, CCDC6, NSUN4, BOLA3, CARM1, MRPL20, POT1, LEMD2, PUS3, RMI2, FBXO42, MRPS28,
ERAL1, COIL, SDHB, BTG1, MRPL44, KDM8, CRTC2, H2AC7, CDS2, NDE1, MRPS9, UBAP2L, MRPL3, E2F4, ACTR5, DLD, MAPK1, CEP55, HCCS, DARS2, MRPL22, POTEH, DLST, HNRNPF, CYC1,
PRDX2, NFE2L1, UBE2S, USE1, SCYL1, MAP2K1, ADAT3, GRSF1, TNRC18, TADA2A, HNRNPA1L2, MIMS1, C1QBP, POLR3D, PARS2, NDUFB4, COX5B, ZEB2, AASDHPPT, OR4C46, FERMT2, NDUFS1, COX18, LARS2, MEMO1,
MRPS25, UXS1, OXSM, ORC3, MTIF2, COX10, COX15, SDHAF2, UQCRB, LENG1, EMC2, TRMT10C, METTL17, ZFR, PTP4A1, RANBP1, SELENOH, DDN, NDUFAF5, MRPL9, TFB1M, BRCA1, COX6B1, ARID2, PRDM10,
RAB3GAP2, TRMT6, ARHGAP11A, GTPBP8, TEFM, RTN4IP1, GADD45GIP1, VPS54, NDUFAF4, PTK2, OST4, AARS2, ATP1B3, DHX30, GTF3C6, TMEM41B, WDR73, GNPTAB, H3C11, TIMMDC1, RAB3GAP1, ATXN10, MRPL16, CMC1, EPC1,
CENPP, CDC25A, PPP6C, BRIP1, INTS13, RRP36, CWC25, RPUSD4, WARS2, RNASEH2C, SLC38A2, DDX28, RARS2, RAB18, ZW10, ANKRD49, GMNN, SPNS1, MRPL42, MRPS15, MTA2, RNASEH2A, WAPL, CAND1, DOLK,
PMM2, TXNRD1, VPS29, COX4I1, MZT2A, COASY, MARCHF5, MRPS26, NFU1, CWF19L1, CXXC1, RCC1L, MRPL58, PTAR1, PGM3, EMC4, FGFR1OP2, CHTF8, VPS52, MRPS30, SLC25A26, SLC33A1, H2AC8, HDAC4, UBE2T,
NKAPD1, MRPS7, CITED4, IBA57, MED16, BARD1, ATP5MGL, DCAF15, BLTP2, HSD17B10, POGZ, INTS15, EPOP, CNPY2, PRORP, TRIT1, CEPT1, FAR2, DNAJB11, PSME3, NDUFS2, LCMT1, KLF16, NDUFAF7, BTAF1,
FAF2, SFTA2, CASC3, SREK1, ALKBH5, EXOC8, MRPL14, NRDC, GATB, C19orf25, SPTSSA, MRPS17, SLC4A7, IER3IP1, POLG2, TRAPPC13, MRPL50, SOX10, SCNM1, BCS1L, SURF1, NDUFS7, COQ2, EMC6, RNF31,
STT3A, LARP1, BRCA2, NFYA, MTFMT, COQ7, SMS, ZC3H10, FITM2, FARS2, LSM14A, PRKACA, CKS2, NDUFB6, MYBL2, EEF1AKMT3, SCO1, COXFA4, IDH1, CCNE2, POLR1G, ABHD17A, MTG1, ZNF511, HARS2,
MRPL24, SCG5, FAAP100, CTDNEP1, COA5, RTRAF, ACAD9, NDUFA6, MRPS27, CUL2, ITGB5, LENG8, TSLIG3B, SMARCA4, RICTOR, ELOA, MRPL46, IL17D, PHF23, UBE2G2, PYM1, DPY30, MRPL47, NDUFV2, HECTD1,
MICOS10, PRCC, SLIRP, RNF40, ITPK1, C6orf136, ARPC2, ATP5PO, IPPK, UBIAD1, TMX2, LIN7C, RBSN, HEXIM1, VPS45, TMEM167A, RSPH9, COX11, GET1, TENT4B, FANCI, BIRC2, COPS7A, G3BP1, MRPL15,
MRPL13, SPAG9, NDUFAF3, UFL1, ATP5ME, TOMM70, SRRM2, TEDC2, NDUFA3, MRPL40, NDUFV1, VPS16, AHCYL1, MRE11, EHMT2, TWNK, TIPRL, TFAP2A, FOXRED1, NDUFA5, VPS53, MRPL2, UQCRQ, EARS2, FURIN,
SSBP1, MBTD1, RAB7A, PET117, TRAF2, MTERF3, POLR1D, COA6, NXT1, UBA5, PYURF, MMGT1, WWTR1, TUFM, COG6, EMC1, WAC, COQ5, MAEA, FANCM, BRAF, STAMBP, NDUFAF6, ZZZ3, COX6C,
IDH3A, PDSS1, MRPL11, ISCA1, COA3, SOX9, TRUB2, USP34, MRPS18B, VCPIP1, HSD17B12, IRS2, HDAC8, BET1, UCK2, MRPS6, H4C1, SCO2, ICE2, KHDC4, NDUFC1, ZNHIT1, RRAGA, SLC25A38, DROSHA,
NR2C2AP, FDX1, ZC3H13, TIMM8A, MRPS18C, METTL1, TBC1D20, GAS1, DNLZ, MTRF1L, MIPEP, NDUFA13, CCDC12, EGR2, PMVK, ATP5PF, GTPBP10, PTTG1, PNKP, NSRP1, CARS2, C1D, TADA3, MED24, NDUFA2,
RHOA, CCDC137, PLEKHM1, TIMM17A, TSFM, TPRKB, MRPS31, PRUNE1, CHKA, NSUN5, TRAPPC2L, PCYT2, NDUFB8, KRTAP4-3, INTS14, FANCF, GET4, WDR26, EPG5, POLG, PDS5A, DICER1, NAF1, DOLPP1, YIPF5,
AIFM1, NGRN, IMMT, PAXIP1, RMND5A, UQCR10, PGRMC2, NDUFA8, H2BC18, NDUFA1, PPIH, PDCD6IP, GLRX5, COX19, UFM1, NUBPL, SEC62, HOXD13, TGFBRAP1, ZNF468, ANKRD52, OR4K1, EDC4, C18ORF21, SINHCAF,
HEATR3, SLC39A10, APC, MCAT, MED23, ADSS2, PC, GATC, MAPKAPK5, MRPS2, OR4N2, FH, FASN, AURKAIP1, NDUFB11, ATP5MG, DDA1, LIPT1, EAF1, ZMYND8, H2AC25, NIPBL, GFM1, NDUFS3, MED19,
NOA1, NDUFB5, LIAS, ITGAV, PDSS2, RBM10, PPA2, SAMD4B, MYG1, BRAT1, MRPL48, E2F3, MALSU1, DERL2, DDX1, NDUFA10, MCMBP, MBTPS2, HAPSTR1, TSEN34, NDUFA9, MRPL12, MRPL17, PTCD1, COG5,
H2BC3, UBE2V1, STARD7, NDUFB2, NASP, PDCL3, HUS1, YEATS2, MED10, HNRNPA2B1, UBE2H, MAP2K2, RFK, LYSET, SCFD2, MANF, MRPL28, KRTAP4-8, GPATCH1, MRPL19, UQCC1, TMEM242, IRF4, MRPL51, USP47,
PPP2R2A, SLC25A1, RBM12, FASTKD5, MRPL18, CCDC22

Set: NZM7
